Organism: Homo sapiens
Source: Harmonizome dataset HMDB Metabolites of Enzymes
Set type: metabolite
Association: protein-metabolite associations by manual literature curation
Measurement: association by literature curation

Genes (26):
P4HB, DGAT1, PNLIPRP1, GPAT3, LIPE, MOGAT3, PLIN4, LIPF, LIPC, CEL, MOGAT1, LIPG, MTTP, PNLIPRP3, APOC2, DGAT2, PNLIPRP2, PNLIP, PNPLA2, MGLL, LPL, CES1, PLB1, PNPLA3, PNPLA4,
MOGAT2

Gene set: TG(18:1(9Z)/18:1(9Z)/22:4(7Z,10Z,13Z,16Z))[iso3]
Link: http://www.hmdb.ca/metabolites/HMDB10467
